# Human papillomavirus type 67 E7

Organism: Homo sapiens
Source: Enrichr library Virus-Host PPI P-HIPSTer 2020
Set type: human proteins that interact, or are predicted to interact, with a virus or viral protein
Resource: http://phipster.org/

Genes (34):
- VARS1 (valyl-tRNA synthetase 1)
- ESR1 (estrogen receptor 1)
- UBC (ubiquitin C)
- EZR (ezrin)
- PFAS (phosphoribosylformylglycinamidine synthase)
- STAT1 (signal transducer and activator of transcription 1)
- SQSTM1 (sequestosome 1)
- RB1 (RB transcriptional corepressor 1)
- RBL1 (RB transcriptional corepressor like 1)
- SUMO1 (small ubiquitin like modifier 1)
- SRC (SRC proto-oncogene, non-receptor tyrosine kinase)
- GSTP1 (glutathione S-transferase pi 1)
- RAD23B (RAD23 nucleotide excision repair protein B)
- CD8A (CD8 subunit alpha)
- TP53 (tumor protein p53)
- ITGA4 (integrin subunit alpha 4)
- B2M (beta-2-microglobulin)
- EGFR (epidermal growth factor receptor)
- VCAM1 (vascular cell adhesion molecule 1)
- FN1 (fibronectin 1)
- GRB2 (growth factor receptor bound protein 2)
- TXN (thioredoxin)
- APP (amyloid beta precursor protein)
- CCNB1 (cyclin B1)
- MSN (moesin)
- UBD (ubiquitin like modifier D)
- BRCA1 (BRCA1 DNA repair associated)
- ARHGEF4 (Rho guanine nucleotide exchange factor 4)
- TRIM28 (tripartite motif containing 28)
- RBL2 (RB transcriptional corepressor like 2)
- ELAVL1 (ELAV like RNA binding protein 1)
- SUMO2 (small ubiquitin like modifier 2)
- STAT3 (signal transducer and activator of transcription 3)
- TARS1 (threonyl-tRNA synthetase 1)
